microRNA set: peroxisome fission (GO:0016559)
Species: Homo sapiens
Database: miEAA, GO Annotations indirect mature

microRNAs (113):
hsa-let-7a-5p, hsa-let-7b-5p, hsa-let-7c-5p, hsa-let-7d-5p, hsa-let-7e-5p, hsa-let-7f-5p, hsa-let-7g-5p, hsa-let-7i-5p, hsa-miR-106a-3p, hsa-miR-106b-5p, hsa-miR-1279, hsa-miR-1294, hsa-miR-130a-3p, hsa-miR-130b-3p, hsa-miR-1321, hsa-miR-1323, hsa-miR-141-3p, hsa-miR-1468-3p, hsa-miR-155-5p, hsa-miR-16-5p, hsa-miR-17-5p, hsa-miR-186-5p, hsa-miR-193b-3p, hsa-miR-19a-3p, hsa-miR-19b-3p,
hsa-miR-200a-3p, hsa-miR-202-3p, hsa-miR-20a-5p, hsa-miR-20b-5p, hsa-miR-21-5p, hsa-miR-221-3p, hsa-miR-25-3p, hsa-miR-26b-5p, hsa-miR-27b-3p, hsa-miR-301a-3p, hsa-miR-301b-3p, hsa-miR-302c-5p, hsa-miR-30a-5p, hsa-miR-31-5p, hsa-miR-3116, hsa-miR-3125, hsa-miR-3145-5p, hsa-miR-32-5p, hsa-miR-335-5p, hsa-miR-3529-5p, hsa-miR-363-3p, hsa-miR-3646, hsa-miR-3662, hsa-miR-3666, hsa-miR-367-3p,
hsa-miR-375-3p, hsa-miR-377-5p, hsa-miR-379-5p, hsa-miR-381-5p, hsa-miR-3916, hsa-miR-3927-3p, hsa-miR-4261, hsa-miR-4295, hsa-miR-4458, hsa-miR-4475, hsa-miR-4496, hsa-miR-4500, hsa-miR-454-3p, hsa-miR-4710, hsa-miR-4735-5p, hsa-miR-4738-3p, hsa-miR-4739, hsa-miR-4756-5p, hsa-miR-4775, hsa-miR-4789-3p, hsa-miR-4794, hsa-miR-484, hsa-miR-494-3p, hsa-miR-505-3p, hsa-miR-508-5p,
hsa-miR-519a-3p, hsa-miR-519b-3p, hsa-miR-519c-3p, hsa-miR-519d-3p, hsa-miR-548aa, hsa-miR-548aj-5p, hsa-miR-548ap-3p, hsa-miR-548av-3p, hsa-miR-548aw, hsa-miR-548f-5p, hsa-miR-548g-5p, hsa-miR-548o-3p, hsa-miR-548t-3p, hsa-miR-548x-5p, hsa-miR-552-5p, hsa-miR-5580-3p, hsa-miR-5589-3p, hsa-miR-5708, hsa-miR-590-3p, hsa-miR-593-5p, hsa-miR-6077, hsa-miR-6086, hsa-miR-615-3p, hsa-miR-661, hsa-miR-664a-5p,
hsa-miR-6831-5p, hsa-miR-6859-5p, hsa-miR-6872-3p, hsa-miR-6880-5p, hsa-miR-6892-5p, hsa-miR-7106-5p, hsa-miR-766-5p, hsa-miR-7855-5p, hsa-miR-8064, hsa-miR-92a-3p, hsa-miR-92b-3p, hsa-miR-93-5p, hsa-miR-98-5p
